Set: sh2d1a
Organism: Homo sapiens
Source: Harmonizome dataset GeneRIF Biological Term Annotations
Set type: biological term
Association: gene-biological term associations from literature-supported statements describing functions of genes
Measurement: association by literature curation
SH2 domain containing 1A. This gene encodes a protein that plays a major role in the bidirectional stimulation of T and B cells. This protein contains an SH2 domain and a short tail. It associates with the signaling lymphocyte-activation molecule, thereby acting as an inhibitor of this transmembrane protein by blocking the recruitment of the SH2-domain-containing signal-transduction molecule SHP-2 to its docking site. This protein can also bind to other related surface molecules that are expressed on activated T, B and NK cells, thereby modifying signal transduction pathways in these cells. Mutations in this gene cause lymphoproliferative syndrome X-linked type 1 or Duncan disease, a rare immunodeficiency characterized by extreme susceptibility to infection with Epstein-Barr virus, with symptoms including severe mononucleosis and malignant lymphoma. Multiple transcript variants encoding different isoforms have been found for this gene. [provided by RefSeq, Jul 2008] (NCBI Entrez Gene Database, 4068)

Genes (5):
- FAS (Fas cell surface death receptor)
- SBDS (SBDS ribosome maturation factor)
- SH2D1A (SH2 domain containing 1A)
- SLAMF1 (signaling lymphocytic activation molecule family member 1)
- TENM1 (teneurin transmembrane protein 1)
